# mitochondrial protein processing (GO:0034982)

Organism: Saccharomyces cerevisiae
Source: YeastEnrichr library GO Biological Process 2018
Set type: genes annotated to a Gene Ontology biological process

Genes (9):
AFG3, ATP23, IMP1, IMP2, MAS1, MAS2, OCT1, QCR2, YTA12
